Set: SNX22
Species: Homo sapiens
Database: Harmonizome dataset Pathway Commons Protein-Protein Interactions
Description: sorting nexin 22. The protein encoded by this gene is a sorting nexin that is found in the cytoplasm, where it interacts with membrane-bound phosphatidylinositol 3-phosphate. The encoded protein may play a role in intracellular trafficking. Two transcript variants, one protein-coding and the other not protein-coding, have been found for this gene. [provided by RefSeq, Dec 2012] (NCBI Entrez Gene Database, 79856)
Link: http://www.ncbi.nlm.nih.gov/gene/79856
Set type: interacting protein
Association: protein-protein associations from low-throughput or high-throughput protein-protein interaction data
Measurement: association by data aggregation

Genes (55):
MZT2B, DBR1, MZT2A, FAM199X, TERF2, FAM110C, STOX2, SAV1, DYNLL2, MTA2, HMMR, CRY1, ZNF618, ACACA, SACK1H, USP9X, DYNLL1, SACK1G, SACK1D, UNC45A, WDR5, SNX24, FAM110B, USP9Y, DVL3,
ELOB, ADAM22, HNF4A, CSNK1E, AHCYL1, BACH1, VPS13B, ZSWIM8, SEC16A, PRDX4, PER1, SEC13, PRMT5, FARP2, EPM2AIP1, CSNK1A1, KLHDC3, CUL2, USP34, SEC23B, AHCYL2, B3GALT2, RASAL2, DVL2, STK3,
SACK1B, PPP6R3, POT1, MCC, CSNK1D
